# negative regulation of protein localization to ciliary membrane

Organism: Homo sapiens
Source: Gene Ontology annotations
Aspect: biological process
Evidence codes: IDA direct assay; IMP mutant phenotype

Any process that stops, prevents or reduces the frequency, rate or extent of protein localization to ciliary membrane.

Genes annotated directly (4):
- ARRB1 (arrestin beta 1): involved in, IDA PMID:40384633
- LZTFL1 (leucine zipper transcription factor like 1): involved in, IMP (has input SMO) PMID:22072986
- GRK2 (G protein-coupled receptor kinase 2): involved in, IDA PMID:40384633
- IFT27 (intraflagellar transport 27): involved in, IDA PMID:40384633

Identifier: GO:1903568
Synonyms: down regulation of protein localisation in ciliary membrane; down regulation of protein localisation to ciliary membrane; down regulation of protein localization in ciliary membrane; down regulation of protein localization to ciliary membrane; down-regulation of protein localisation in ciliary membrane; down-regulation of protein localisation to ciliary membrane
Parent terms: is a negative regulation of protein localization to cilium; is a regulation of protein localization to ciliary membrane; is a negative regulation of protein localization to cell periphery; is a negative regulation of protein localization to membrane
Regulates: negatively regulates protein localization to ciliary membrane
